inflorescence branch meristem, shoot system meristem
Oryza sativa, Plant Cell Marker DataBase

Plant Ontology: PO:0009105
Tissue: shoot system meristem

Markers, experimental evidence (3):
- LOC_Os01g61480: PMID 13130077, 19346465, 21963665
- LOC_Os03g54170: PMID 19933267
- LOC_Os04g32510: PMID 21963665
